Organism: Saccharomyces cerevisiae S288C
Source: Saccharomyces Genome Database phenotype annotations

Genes whose perturbation gives this phenotype (52):
- ARL1 (Arf family GTPase ARL1): null, homozygous diploid, systematic mutation set PMID:24360837
- TAF1 (histone acetyltransferase): null, heterozygous diploid, systematic mutation set PMID:24360837
- YPL251W: null, heterozygous diploid, systematic mutation set PMID:24360837
- THS1 (threonine--tRNA ligase THS1): null, heterozygous diploid, systematic mutation set PMID:24360837
- HEH2 (Heh2p): null, heterozygous diploid, systematic mutation set PMID:24360837
- AAD14 (putative aryl-alcohol dehydrogenase): null, heterozygous diploid, systematic mutation set PMID:24360837
- VPS5 (sorting nexin 1): null, homozygous diploid, systematic mutation set PMID:24360837
- SYS1 (Sys1p): null, homozygous diploid, systematic mutation set PMID:24360837
- ISF1 (Isf1p): null, heterozygous diploid, systematic mutation set PMID:24360837
- RSN1 (Rsn1p): null, heterozygous diploid, systematic mutation set PMID:24360837
- YDR455C: null, homozygous diploid, systematic mutation set PMID:24360837
- SAM4 (S-adenosylmethionine-homocysteine S-methyltransferase SAM4): null, heterozygous diploid, systematic mutation set PMID:24360837
- RPB9 (DNA-directed RNA polymerase II core subunit RPB9): null, heterozygous diploid, systematic mutation set PMID:24360837
- PSA1 (mannose-1-phosphate guanylyltransferase): null, heterozygous diploid, systematic mutation set PMID:24360837
- YBL062W: null, homozygous diploid, systematic mutation set PMID:24360837
- SNC2 (SNAP receptor SNC2): null, homozygous diploid, systematic mutation set PMID:24360837
- MSO1 (Mso1p): null, homozygous diploid, systematic mutation set PMID:24360837
- SBE22 (Sbe22p): null, heterozygous diploid, systematic mutation set PMID:24360837
- SWA2 (auxilin-like protein SWA2): null, homozygous diploid, systematic mutation set PMID:24360837
- ARL3 (Arf family GTPase ARL3): null, homozygous diploid, systematic mutation set PMID:24360837
- VPS35 (retromer subunit VPS35): null, heterozygous diploid, systematic mutation set PMID:24360837; null, homozygous diploid, systematic mutation set PMID:24360837
- YOR1 (ATP-binding cassette transporter YOR1): null, heterozygous diploid, systematic mutation set PMID:24360837; null, homozygous diploid, systematic mutation set PMID:24360837
- SKT5 (Skt5p): null, homozygous diploid, systematic mutation set PMID:24360837
- VTH1 (signal sequence-binding protein): null, heterozygous diploid, systematic mutation set PMID:24360837
- CHS7 (Chs7p): null, homozygous diploid, systematic mutation set PMID:24360837
- NSL1 (MIND complex subunit NSL1): null, heterozygous diploid, systematic mutation set PMID:24360837
- SEC4 (Rab family GTPase SEC4): null, heterozygous diploid, systematic mutation set PMID:24360837
- BEM2 (GTPase-activating protein BEM2): null, heterozygous diploid, systematic mutation set PMID:24360837
- TCB3 (Tcb3p): null, heterozygous diploid, systematic mutation set PMID:24360837
- ROM2 (Rho family guanine nucleotide exchange factor ROM2): null, heterozygous diploid, systematic mutation set PMID:24360837
- MCM2 (MCM DNA helicase complex subunit MCM2): null, heterozygous diploid, systematic mutation set PMID:24360837
- CHS3 (chitin synthase CHS3): null, homozygous diploid, systematic mutation set PMID:24360837
- KIN3 (serine/threonine protein kinase KIN3): null, heterozygous diploid, systematic mutation set PMID:24360837
- VAM10 (Vam10p): null, homozygous diploid, systematic mutation set PMID:24360837
- SRO9 (Sro9p): null, heterozygous diploid, systematic mutation set PMID:24360837
- PEP8 (retromer subunit PEP8): null, heterozygous diploid, systematic mutation set PMID:24360837; null, homozygous diploid, systematic mutation set PMID:24360837
- YPR197C: null, heterozygous diploid, systematic mutation set PMID:24360837
- VPS29 (retromer subunit VPS29): null, homozygous diploid, systematic mutation set PMID:24360837
- VPS21 (Rab family GTPase VPS21): null, homozygous diploid, systematic mutation set PMID:24360837
- VPS501 (sorting nexin family protein): null, heterozygous diploid, systematic mutation set PMID:24360837
- VPS1 (dynamin-like GTPase VPS1): null, heterozygous diploid, systematic mutation set PMID:24360837
- HRB1 (mRNA-binding protein): null, heterozygous diploid, systematic mutation set PMID:24360837
- SAC7 (GTPase-activating protein SAC7): null, homozygous diploid, systematic mutation set PMID:24360837
- CHS6 (Chs6p): null, homozygous diploid, systematic mutation set PMID:24360837
- PFA4 (palmitoyltransferase PFA4): null, homozygous diploid, systematic mutation set PMID:24360837
- VPS52 (Vps52p): null, heterozygous diploid, systematic mutation set PMID:24360837
- RSC9 (Rsc9p): null, heterozygous diploid, systematic mutation set PMID:24360837
- ALG1 (chitobiosyldiphosphodolichol beta-1,4 mannosyltransferase): null, heterozygous diploid, systematic mutation set PMID:24360837
- RCE1 (CAAX prenyl protease): null, homozygous diploid, systematic mutation set PMID:24360837
- VRG4 (GDP-mannose transporter): null, heterozygous diploid, systematic mutation set PMID:24360837
- TIM54 (Tim22-complex subunit TIM54): null, heterozygous diploid, systematic mutation set PMID:24360837
- BCK2 (Bck2p): null, heterozygous diploid, systematic mutation set PMID:24360837

Phenotype: resistance to chemicals: decreased (SDZ 90-215)
Parent terms: is a resistance to chemicals: decreased
